Relations of Homo sapiens SNAPC2 in MSigDB transcription factor motif sets, through Pathway Commons

SNAPC2 has its expression controlled by SP1.